Organism: Homo sapiens
Source: ChEA3 tissue library, osteoblast
Content: genes co-expressed with the factor in samples of this tissue

Co-expressed genes (300):
IGFL4, ZNF430, ZNF519, TPH2, CYB5R4, ZNF19, FBXO15, IGSF6, RP11-124L9.2, KCNV1, FGF13, PDE6A, SLC28A2, ZNF483, C4BPB, ZNF670-ZNF695, NCMAP, CCDC122, CTCFL, STK33, AKR1B15, KLRD1, TMC2, INSL6, NDUFB9P1,
MYLK3, RP11-1023L17.2, TEX9, APOL4, ACSM2A, EYS, ADGRF1, ZNF429, CD6, EPPIN, ZNF385C, CAPS2, YBX1P7, OLA1P3, ANKRD36BP2, FCRL5, NOPCHAP1, AC008072.1, DIPK2B, SLC22A25, HCAR1, CCDC30, CSMD3, RDH16, SLFN12L,
NPAP1, CHP2, GALR1, RP11-749H20.3, ITK, TOGARAM2, EFCAB12, IQCF3, TAC4, ANXA13, ANKLE1, ERVW-1, ZNF562, HYKK, ASPA, DNAJC19P6, PPP5D1P, RP11-346C16.6, DLEU1, MYORG, ALOX12P2, CFAP69, ZNF431, MTPAP, EFCAB3,
GOLGA2P5, SPATA6L, AL023806.1, ZNF26, CFAP221, NRSN1, HMGN1P12, KIAA2012, RPAP2, SMAD2, MPV17L, HTRA4, CCL16, GADL1, FYB2, GSTO2, IBA57, HTN1, RP11-455G16.1, RP11-169L17.3, TMPRSS4, ZNF850, RORC, MEGF11, RP11-719K4.7,
FER1L5, ASB4, ADH4, RP11-111M22.2, RP5-1063M23.3, UNC80, ZNF506, REL, HELB, CCDC169, GUSBP2, PATE4, FAM228B, ARHGAP15, MTRFR, CTD-2311M21.2, RP11-452D2.2, POTEC, SCLT1, AGO1, STK31, ATP9B, COX5BP3, HLA-DQA1, FAM47E,
FRK, ADAM32, PCBD2, CCDC125, ZNF829, ZBP1, ZNF382, TBC1D31, AP002962.1, SEC14L6, MGAT4C, ZNF891, RP11-386I23.1, CRLF3, HTN3, UGT1A1, ZNF611, ZNF383, NCKAP1L, ACSM2B, ATP10B, ACAP1, ZNF273, DCDC1, RP11-526A4.1,
INMT, ZNF766, RP1-76C18.1, POC1B, PTPN7, USP8, SIGLEC8, B4GALNT2, ABO, MCF2L2, MTO1, TMEM236, HNRNPA1P54, SLC16A10, ACOXL, LRRC74B, SERPINA10, ADGRG2, LCLAT1, CFAP107, TTC7B, F2RL3, ASB3, FAM135B, RP11-188P8.3,
KIR3DX1, IYD, SLC14A2, SLC35E3, SULT1C5P, ABHD12B, NUGGC, PLEKHD1, CFAP251, CFTR, LRRC57, NWD1, PLIN5, ODF2L, WDPCP, CIAO2AP1, MYO15A, CHRNA7, ATXN3, ZNF200, PRDM7, IKZF3, DNM1P51, ABHD1, OPHN1,
SLC6A20, CATSPERB, ZRANB3, SLC25A39P1, C10orf53, C12orf60, TCEANC, ZNF445, SLC3A1, MYO1G, CYP1A2, TRAPPC3L, RNFT2, ARL17B, GRHL2, TNFRSF9, ITGAX, DPY19L2P2, SACK1A, BEST3, TMEM213, RNF125, ADGRE2, ZBTB8B, SFXN2,
RPS6KA5, MRPS17P1, GRAMD4P3, AC109344.1, H2AC11, RP11-467I20.4, ZNF788P, AFG2A, ZBTB25, SIDT1, ZNF471, ZNF85, IGHVII-20-3, AL596220.1, ADGRD2, CYB5R5, FAM204A, LILRB4, ZNF774, OTUD4P1, NIBAN3, SSTR2, H2BC7, FTO, LINC02898,
TTYH1, REDIC1, MIPOL1, OR7D2, TVP23A, SACK1F, RP4-682E18.1, ONECUT3, HMGB1P23, STMND1, TMEM170A, TMEM212, MUC5B, PIK3C2G, RP11-226E21.4, RP11-358L22.2, RPS6KL1, ORC4, CTD-2110K23.1, PCDHA4, RP11-307A17.2, SPN, SCIMP, E2F3P2, RP11-98J23.1,
ZNF233, SCML4, FAM186A, FAM227B, FUT1, LST1, RP11-849H4.2, RPL21P122, SPATA17, RP11-823P9.3, ATP5MGL, ZNF124, LIN28A, CYP3A5, IGKV1-33, RP11-116O11.2, OPRD1, GTF2IP7, CYP4F11, SRGAP3, AGBL1, GBP4, CEP43, RP3-492P14.2, NUBPL

Transcription factor: ZNF675 (zinc finger protein 675)
